# Measles virus strain MVi/Florida.USA/19.09 nucleocapsid protein (gene: N)

Organism: Homo sapiens
Source: Enrichr library Virus-Host PPI P-HIPSTer 2020
Set type: human proteins that interact, or are predicted to interact, with a virus or viral protein
Resource: http://phipster.org/

Genes (9):
HGS GGA1 GGA2 STAM TOM1 GGA3 STAM2 TOM1L1 TOM1L2
